Organism: Sus scrofa
Source: Gene Ontology annotations
Aspect: molecular function
Evidence codes: IBA biological aspect of ancestor; IEA electronic annotation

Genes annotated directly (1):
- HYAL2 (hyaluronidase 2): enables, IBA; IEA

GO term: hyaluronoglucuronidase activity
Catalysis of the random hydrolysis of 1,3-linkages between beta-D-glucuronate and N-acetyl-D-glucosamine residues in hyaluronate.
Identifier: GO:0033906
Parent terms: is a glucuronidase activity
